MTF2 (metal response element binding transcription factor 2)
Homo sapiens, ChEA3 tissue library, lymphatic

Content: genes co-expressed with the factor in samples of this tissue

Co-expressed genes (300):
RAD51C, RPA3, FSAF1, VRK1, TRIM59, CKS2, ACTBP2, PPHLN1, MRPL48, SUMO2, LSM6, SINHCAF, HMGB1P5, ORC6, C2orf68, RSPH9, CCDC28B, RP11-7F17.1, RNASEK-C17orf49, ANP32E, SNRPD1, SGO2, PPIL3, DYNLT2B, HNRNPF,
RPL10P3, TMEM68, TSLIG1, OCIAD2, HYLS1, FAM133B, ACTR3, AC007906.1, HMGB2, MAGOHB, RPL34P1, USP1, STMP1, IMMP1L, SFR1, SHLD1, HDIP1, MED30, FAM133DP, SRSF10, HMGB1P39, POLR3K, HNRNPA1P46, RPL5P8, RP11-49K24.6,
PRPF38A, C17orf75, PDCD10, EXOSC3, RP11-214O14.1, SNRPE, ASF1A, STMN1, H3-3A, C2orf80, GTF2F2, UBE2D3, PCLAF, YEATS4, BMPR1B, RP11-366M4.1, CNOT2, RPSAP25, COMMD8, CTC-479C5.12, MND1, XRCC4, CENPM, ANAPC10, RPL23AP95,
NSL1, MRPS14, MAGOH, RP11-468E2.4, CTD-2290C23.2, AP000568.2, RPLP1, RPL39L, RP11-2J18.1, CNOT9, DDTL, RP11-106M7.4, WDR76, RPL21P75, SNRPB2, AC017079.4, RP11-359H3.1, CCDC167, NUDCD2, H2AC10P, NME6, THUMPD2, ARHGDIB, SS18L2, RBBP4,
RP11-227H15.7, RP11-193E15.4, ZCCHC10, UBE2D2, RP11-203F10.6, MITD1, RPS15AP5, VPS33A, H3-3B, H2AC25, SELENOT, AP000797.1, CHEK2, PABPC3, PAFAH1B3, SNRPG, RPS7P15, TDG, BOLA2, RP11-864N7.2, GINS2, RP11-118F2.2, CYCSP52, DEGS2, RP11-481K9.4,
RAD51AP1, PIN4P1, RPL26P37, EIPR1, MIER1, AF131215.1, ACTBL2, SNRPF, H3-5, RBX1, COPS7B, THOC2, NEMF, PRIM1, RP11-343B5.1, RPL10P1, RP4-570O12.2, RPS4XP20, MIS18BP1, RP11-270M14.1, RP4-612B18.1, FBXO43, CMB9-22P13.1, ZNF567, RP11-543E8.2,
HAUS1, RPS8P6, RP11-570G20.1, WBP11P1, SAXO6, RPS23P7, CACNG2, HNRNPKP3, GPALPP1, SNRNP40, RPSAP28, HMGB1, CTD-2186M15.1, RP11-52I18.1, ZNHIT3, CEP78, ATXN10, SELENOH, RP3-417G15.1, RP13-93L13.2, FSCN3, GPR12, RPL36A-HNRNPH2, RP3-406A7.3, AC092569.2,
AC139143.2, RPL34P31, EXOG, DR1, CCNB2, SEPTIN7P8, SEPTIN7P7, RPLP1P11, RP3-476K8.4, CEP57, ABT1, PSMD6, CTC-260F20.3, CCDC144CP, COX5BP1, HMGB3P11, RP11-229A12.2, HMGB3P31, RP11-389O22.4, HSP90AB6P, CCDC126, RP5-836E8.1, RP11-430C1.2, WDR83, TTF1,
MPLKIP, AC016712.2, UBE2D3P1, RP3-510O8.3, TRNAU1AP, ATAD5, RP11-43P5.1, RP11-558O12.1, MED7, DNAJA2, ZNF660, TRA2B, RP1-146I3.1, NUP107, CWC27, ARID4B, GPANK1, IDNK, MXD3, FIP1L1, CTC-661I16.2, RPL31P59, ATP23, DNAJC17, RP13-235E23.1,
PA2G4P2, CTC-559E9.2, AC093142.2, SAAL1, ATF1, ARPC3, UBE2NL, RP11-451M19.2, PTPN2, FDXACB1, CRIPT, RPL17P22, RP11-329A14.2, TNFAIP8, CTD-2102P23.1, RPS15AP25, SPC25, NUCKS1P1, RAD1, LSM5, HMGN1, ISCA2, HLA-DRB8, SFT2D1, SMC2,
RP11-383G10.3, METTL23, ARMCX7P, ATP5MG, TRIM60, EXOSC8, RPL34P34, HNRNPR, N4BP2, RP4-803A2.1, CENPK, STK26, ZNG1B, MED19, CDCA7, SEPTIN7, RP11-490K7.1, GABRA1, RPL31P35, ACTL6A, CIMIP2A, AC004453.8, RPL5P33, AC114755.4, RP11-344H11.5,
RP11-809N15.3, CEP44, ABRACL, POMC, NPM1P43, RPL24P4, EXOSC1, SMC3, NUSAP1, RPL15, CDV3P1, ZNF90, RP11-829H16.2, GPR18, RP3-339A18.3, RPL21P42, RPL4P4, PACC1, CPSF6, RP11-758G22.1, RBBP8, RP11-208P4.1, DDX46, HMGN2, HMGN2P40
